# lymphoid hyperplasia

Organism: Mus musculus
Source: Mouse Genome Informatics, Mammalian Phenotype annotations of single-gene genotypes

increase in the number of normal cells in normal arrangement in the lymphoid tissue, typically resulting in increased size

Genes whose perturbation gives this phenotype (31):
- Cdkn2b (cyclin dependent kinase inhibitor 2B): Cdkn2b<tm1Bbd>/Cdkn2b<tm1Bbd> PMID:10880462
- Cdkn2c (cyclin dependent kinase inhibitor 2C): Cdkn2c<tm1Bbd>/Cdkn2c<tm1Bbd> PMID:10880462
- Chd2 (chromodomain helicase DNA binding protein 2): Chd2<Gt(RRBO46)Byg>/Chd2<+> PMID:19137022
- Clspn (claspin): Clspn<tm1(KOMP)Vlcg>/Clspn<+> PMID:36240068
- Csf2 (colony stimulating factor 2 (granulocyte-macrophage)): Csf2<tm1Ard>/Csf2<tm1Ard> PMID:8202532; Csf2<tm1Mlg>/Csf2<tm1Mlg> PMID:8171324
- Fas (Fas cell surface death receptor): Fas<tm1Osa>/Fas<tm1Osa> PMID:7581453
- Fasl (Fas ligand): Fasl<tm1.1Lest>/Fasl<tm1.1Lest> PMID:14764677
- Fen1 (flap structure specific endonuclease 1): Fen1<tm2Klng>/Fen1<tm2Klng> PMID:18559501; Fen1<tm3.1Bhsh>/Fen1<tm3.1Bhsh> PMID:17589521; Fen1<tm3.1Bhsh>/Fen1<+> PMID:17589521
- Foxo3 (forkhead box O3): Foxo3<Gt(XAO26)Byg>/Foxo3<Gt(XAO26)Byg> PMID:15308101
- Hmga1 (high mobility group AT-hook 1): Hmga1<tm1Afus>/Hmga1<tm1Afus> PMID:16510570
- Igh (immunoglobulin heavy chain complex): Igh<tm1(Myc)Janz>/Igh<+> PMID:15735016
- Il12rb2 (interleukin 12 receptor, beta 2): Il12rb2<tm1Jm>/Il12rb2<tm1Jm> PMID:16081683
- Il2ra (interleukin 2 receptor, alpha chain): Il2ra<tm1Dw>/Il2ra<tm1Dw> PMID:12391195
- Kmt2a (lysine (K)-specific methyltransferase 2A): Kmt2a<tm1(AFF1)Ksy>/Kmt2a<+> PMID:16551973
- Mtus1 (mitochondrial tumor suppressor 1): Mtus1<Gt(RRA048)Byg>/Mtus1<Gt(RRA048)Byg> PMID:22200760
- Nfkb1 (nuclear factor of kappa light polypeptide gene enhancer in B cells 1, p105): Nfkb1<tm1a(KOMP)Wtsi>/Nfkb1<tm1a(KOMP)Wtsi> PMID:24652767
- Otud7b (OTU domain containing 7B): Otud7b<tm1Dgen>/Otud7b<tm1Dgen> PMID:23334419
- Peli1 (pellino 1): Peli1<tm1.1Arte>/Peli1<tm1.1Arte> PMID:22902624
- Ppm1d (protein phosphatase 1D magnesium-dependent, delta isoform): Ppm1d<tm1Lad>/Ppm1d<tm1Lad> PMID:11809801
- Ppp5c (protein phosphatase 5, catalytic subunit): Ppp5c<tm1a(EUCOMM)Wtsi>/Ppp5c<tm1a(EUCOMM)Wtsi> PMID:24652767
- Pten (phosphatase and tensin homolog): Pten<tm1.1Hwu>/Pten<+> PMID:16818619
- Ptprcap (protein tyrosine phosphatase receptor type C polypeptide-associated protein): Ptprcap<tm1Svn>/Ptprcap<tm1Svn> PMID:10602004
- Rc3h1 (RING CCCH (C3H) domains 1): Rc3h1<san>/Rc3h1<san> PMID:23451046
- Stard13 (StAR related lipid transfer domain containing 13): Stard13<tm1a(KOMP)Wtsi>/Stard13<tm1a(KOMP)Wtsi> PMID:24652767
- Tbk1 (TANK-binding kinase 1): Tbk1<tm1.1Lex>/Tbk1<tm1.1Lex> PMID:20651301
- Tcim (transcriptional and immune response regulator): Tcim<tm1Icle>/Tcim<tm1Icle> PMID:24937306
- Tinf2 (Terf1 (TRF1)-interacting nuclear factor 2): Tinf2<tm2.2Tdl>/Tinf2<+> PMID:24449270
- Tom1l2 (target of myb1-like 2 (chicken)): Tom1l2<Gt(XG909)Byg>/Tom1l2<Gt(XG909)Byg> PMID:18343975
- Traf3ip2 (TRAF3 interacting protein 2): Traf3ip2<tm1.1Lix>/Traf3ip2<tm1.1Lix> PMID:15485634
- Trex1 (three prime repair exonuclease 1): Trex1<tm1.1Fwpe>/Trex1<tm1.1Fwpe> PMID:25848017
- Ung (uracil DNA glycosylase): Ung<tm1Tld>/Ung<tm1Tld> PMID:12934097

Identifier: MP:0000688
Synonyms: hyperplastic lymph organ; increased lymphoid tissue cellularity; lymph organ hyperplasia
Parent terms: is a large lymphoid organs
